Organism: Aspergillus nidulans FGSC A4
Source: Gene Ontology annotations
Aspect: molecular function
Evidence codes: IEA electronic annotation

Genes annotated directly (1):
- ANIA_09401 (enoyl-): enables, IEA

GO term: enoyl-[acyl-carrier-protein] reductase (NADPH) activity
Catalysis of the reaction: a 2,3-saturated acyl-[ACP] + NADP+ = a (2E)-enoyl-[ACP] + H+ + NADPH.
Identifier: GO:0141148
Parent terms: is a enoyl-[acyl-carrier-protein] reductase [NAD(P)H] activity
